# detection of chemical stimulus involved in sensory perception of smell

Organism: Canis lupus familiaris
Source: Gene Ontology annotations
Aspect: biological process
Evidence codes: IBA biological aspect of ancestor; IEA electronic annotation

The series of events involved in the perception of smell in which an olfactory chemical stimulus is received and converted into a molecular signal.

Genes annotated directly (3):
- LOC482569 (olfactory receptor 1509): involved in, IBA; IEA
- OR2C1 (olfactory receptor family 2 subfamily C member 1): involved in, IBA; IEA
- OR6A2 (olfactory receptor family 6 subfamily A member 2): involved in, IBA; IEA

Genes annotated directly: involved in, IBA (172):
A0A8I3M9S5, A0A8I3N631, A0A8I3NA22, A0A8I3NBI1, A0A8I3NCU5, A0A8I3NPY8, A0A8I3NW32, A0A8I3NW60, A0A8I3NX45, A0A8I3P117, A0A8I3P157, A0A8I3PEQ5, A0A8I3PII1, A0A8I3RNX3, A0A8I3RWK3, A0A8I3RYH6, G3FJC0, LOC119863890, LOC119864897, LOC119867629, LOC119868824, LOC119868906, LOC119869315, LOC119874718, LOC119876770,
LOC119876959, LOC119877363, LOC119878391, LOC119878392, LOC119878667, LOC119879316, LOC119879369, LOC482215, LOC482230, LOC484858, LOC488311, LOC488617, LOC489332, LOC489342, LOC490585, LOC607515, OR10A3, OR10A3E, OR10A4, OR10A5, OR10A5D, OR10A5E, OR10A5F, OR10A7, OR10AA2,
OR10AA5, OR10AB3, OR10AG1, OR10AG63, OR10AG64, OR10AG65, OR10AG66, OR10AG67, OR10AG68, OR10AI1, OR10C1, OR10D4, OR10D5, OR10D5B, OR10G6, OR10G9, OR10G9C, OR10H1, OR10H1E, OR10H4C, OR10H4D, OR10H5B, OR10J14, OR10J2, OR10J4,
OR10J5, OR10K1, OR10K2, OR10N1, OR10S1, OR10T1, OR10T2, OR10Z1, OR11I1, OR13C1, OR13C11B, OR13C11C, OR13C2, OR13C2B, OR13C3, OR13C4, OR13C7F, OR13C7G, OR13C7H, OR13C7I, OR13C8, OR13D1, OR13D1B, OR13D2, OR13D3,
OR13F1, OR13F1B, OR13G1, OR13J1, OR13P3, OR13P4, OR1K1, OR2A12, OR2A14, OR2A2, OR2A25, OR2A5, OR2A58, OR2A7, OR2A9, OR2A9B, OR2AD2, OR2AE1, OR2AG1C, OR2AG1D, OR2AG2, OR2AG2C, OR2AH1, OR2AH1B, OR2AJ7,
OR2AK3, OR2AV1, OR2B11, OR2B7, OR2B8, OR2C3, OR2D2, OR2D3, OR2D37, OR2D3G, OR2F1, OR2F1D, OR2H10, OR2L17, OR2L3, OR2L3B, OR2L5, OR2L5C, OR2R1, OR2T1, OR2T11, OR2T13, OR2T15, OR2T2, OR2T20,
OR2T22, OR2T24, OR2T26, OR2T27, OR2T4B, OR2T4D, OR2T6, OR2W1, OR2W11, OR2W3, OR2Z1, OR6AA6, OR6AA7, OR6B1, OR6B9, OR6K8, OR6N1, OR6N2, OR6P1, OR6Q1, OR6Y1P, OR7R1

Genes annotated directly: involved in, IEA (562):
A0A8I3MXH8, A0A8I3MXR7, A0A8I3N151, A0A8I3N3H9, A0A8I3N5B3, A0A8I3NG63, A0A8I3NNG1, A0A8I3NP08, A0A8I3NRE1, A0A8I3NSU1, A0A8I3NU88, A0A8I3NWZ1, A0A8I3NWZ8, A0A8I3NXB1, A0A8I3NXL3, A0A8I3NXN7, A0A8I3NXX4, A0A8I3NYL6, A0A8I3NZ44, A0A8I3P219, A0A8I3P2W4, A0A8I3P363, A0A8I3P3C5, A0A8I3P3V6, A0A8I3P4I2,
A0A8I3P4U2, A0A8I3P594, A0A8I3P5D9, A0A8I3P6X6, A0A8I3P7D4, A0A8I3P8B4, A0A8I3P994, A0A8I3P9P9, A0A8I3P9X9, A0A8I3PAJ1, A0A8I3PCR6, A0A8I3PCY7, A0A8I3PFB3, A0A8I3PFC0, A0A8I3PFK9, A0A8I3PFL4, A0A8I3PG08, A0A8I3PID8, A0A8I3PJK6, A0A8I3PLR9, A0A8I3PNF0, A0A8I3PNN3, A0A8I3PRD1, A0A8I3Q1J9, A0A8I3QAX2,
A0A8I3QCP0, A0A8I3QNC3, A0A8I3QNH4, A0A8I3QNQ4, A0A8I3QQT1, A0A8I3RSF4, A0A8I3RU69, A0A8I3RU85, A0A8I3S223, A0A8I3S2X8, A0A8I3S4M5, A0A8I3S4V1, A0A8I3S704, A0A8I3S9J1, A0A8I3SCI5, CNGB1, LOC100685324, LOC119863872, LOC119863894, LOC119863898, LOC119864120, LOC119864123, LOC119864125, LOC119864126, LOC119864127,
LOC119864128, LOC119864129, LOC119864131, LOC119864132, LOC119864133, LOC119864295, LOC119864298, LOC119864882, LOC119864884, LOC119864887, LOC119864888, LOC119864890, LOC119864891, LOC119864893, LOC119864931, LOC119864986, LOC119864987, LOC119864989, LOC119865869, LOC119865872, LOC119865874, LOC119865984, LOC119866335, LOC119866345, LOC119868846,
LOC119868847, LOC119868849, LOC119868924, LOC119869077, LOC119869210, LOC119869216, LOC119871146, LOC119871298, LOC119872308, LOC119873563, LOC119873596, LOC119873752, LOC119873754, LOC119875989, LOC119877338, LOC119877346, LOC119877633, LOC119877634, LOC119877821, LOC119878280, LOC119878457, LOC119878695, LOC119878771, LOC119879090, LOC119879142,
LOC119879188, LOC119879344, LOC119879376, LOC119881753, LOC403898, LOC477589, LOC482217, LOC482553, LOC483514, LOC483515, LOC483568, LOC485224, LOC485225, LOC485259, LOC485275, LOC485282, LOC485299, LOC485300, LOC485303, LOC486566, LOC486582, LOC487457, LOC489315, LOC491645, LOC491652,
LOC491653, LOC541568, LOC541584, LOC608349, OR10AB2, OR10Q1, OR10Q2, OR10V1, OR10V10, OR10V4, OR10V5, OR10W1, OR11G11, OR11G2, OR11G2B, OR11G5, OR11G7, OR11G9, OR11H12, OR11H6, OR11H7, OR11J4, OR11J6, OR12J1, OR13A1,
OR13E1, OR13L2, OR14I2, OR14J1, OR1A1, OR1AB3, OR1AD1, OR1AF1, OR1E1, OR1F15, OR1I1, OR1L6, OR1L8, OR1M1, OR1M1B, OR1P1, OR2AT2, OR2AT4, OR3A1, OR3A1H, OR3A2, OR4A15, OR4A2, OR4A40, OR4A47,
OR4A47B, OR4A47C, OR4A47D, OR4B1, OR4C1, OR4C10, OR4C10C, OR4C10E, OR4C10F, OR4C11, OR4C11I, OR4C12C, OR4C136, OR4C137, OR4C146, OR4C26, OR4C32, OR4C38, OR4C5, OR4C58, OR4C59, OR4D1, OR4D10, OR4D11, OR4D2,
OR4D2C, OR4D5, OR4D6, OR4D9, OR4D9B, OR4D9D, OR4E1, OR4F63, OR4G10, OR4G11, OR4G18, OR4G8, OR4G9, OR4H12, OR4K14, OR4K1B, OR4K2, OR4K5, OR4K6, OR4L1, OR4N2B, OR4N5, OR4P11, OR4P30, OR4P32,
OR4P4, OR4P6, OR4P7, OR4Q2, OR4Q3, OR4Q3B, OR4S1, OR4S2, OR4X1, OR4X2, OR51A18, OR51A25, OR51A4, OR51A6, OR51A8, OR51AB4, OR51AC4, OR51AI5, OR51B18, OR51B4, OR51B9, OR51C1, OR51E2, OR51F1, OR51G2,
OR51H1, OR51H2, OR51H5, OR51K1, OR51K2, OR51L1, OR51L4, OR51L5, OR51M1, OR51P1, OR51R1, OR51S1, OR51T1, OR51V1B, OR51V21, OR52A16, OR52A17, OR52A5C, OR52AB2, OR52AB3, OR52AB4, OR52AC1, OR52AD1, OR52B2, OR52B4,
OR52D3, OR52E1, OR52E2, OR52E22, OR52E2B, OR52E4B, OR52E7, OR52E8C, OR52H1B, OR52H1C, OR52H2, OR52H7, OR52H9, OR52I1, OR52J3, OR52J8, OR52K1, OR52K1B, OR52L1, OR52L2, OR52N2, OR52N2G, OR52N4, OR52N4F, OR52N4G,
OR52N4K, OR52P1, OR52P2, OR52U1C, OR52W1, OR52X1, OR52X3, OR55B1, OR56A1, OR56A1B, OR56A3C, OR56A3D, OR56A4, OR56A4B, OR56B1, OR56B2, OR56B2C, OR56B2D, OR56B6, OR5A1, OR5AC1, OR5AC26, OR5AC27, OR5AK6, OR5AK7,
OR5AK8, OR5AL2, OR5AP2, OR5AQ1, OR5AR1, OR5AS1, OR5B12, OR5B17, OR5B2, OR5B21, OR5B24, OR5B2B, OR5B3, OR5B33, OR5B35, OR5B3B, OR5BA1, OR5BS1, OR5C1, OR5D13, OR5D14, OR5D15, OR5D17, OR5D18, OR5D3,
OR5E1, OR5F1, OR5G1, OR5G1B, OR5G3, OR5G5, OR5H11, OR5H12, OR5H13, OR5H16, OR5H9, OR5I1, OR5J1, OR5J2, OR5J2B, OR5K1, OR5K18, OR5K5, OR5L1, OR5L1B, OR5L1C, OR5M10, OR5M12, OR5M13, OR5M13C,
OR5M3, OR5M3C, OR5M5, OR5M8, OR5M9, OR5P2, OR5P4, OR5P5, OR5T1, OR5T1B, OR5T2, OR5T2B, OR5T8, OR5W1, OR5W2, OR5W2B, OR5W6, OR5W7, OR6B2, OR6B2C, OR6B2D, OR6B6, OR6C1, OR6C17, OR6C1K,
OR6C27, OR6C2F, OR6C2G, OR6C33, OR6C35, OR6C38, OR6C4, OR6C53, OR6C6, OR6C63, OR6C69, OR6C6J, OR6C6K, OR6C74, OR6C75, OR6C75C, OR6C83, OR6C85, OR6C87, OR6C89, OR6D5, OR6D6, OR6E1, OR6F1, OR6M1,
OR6M2, OR6M2B, OR6M6, OR6T1, OR6V1, OR6W1, OR6X1, OR6Z2, OR6Z3, OR7A23, OR7A26, OR7A52, OR7A53, OR7A54, OR7A55, OR7A56, OR7A58, OR7A60, OR7A63, OR7A64, OR7A65, OR7A67, OR7A69, OR7A71, OR7A73,
OR7A74, OR7C1, OR7C19, OR7D2, OR7D7, OR7E153, OR7E154, OR7G10, OR7G13, OR7G14, OR7G3, OR7G5, OR7G6, OR7G7, OR7G8, OR7G9, OR8A1, OR8B1, OR8B100, OR8B12, OR8B1J, OR8B1K, OR8B1L, OR8B1M, OR8B1N,
OR8B1O, OR8B3, OR8B58, OR8B60, OR8B9, OR8BJ4, OR8C7, OR8D1, OR8D2, OR8D4, OR8D6, OR8G3, OR8G6, OR8J2, OR8J2B, OR8J2C, OR8J3, OR8K1, OR8K5, OR8K54, OR8K7, OR8K71, OR8K86, OR8K87, OR8S1,
OR8S10, OR8S15, OR8S2, OR8S3, OR8S7, OR8S9, OR8U3, OR8U8, OR8U9, OR9A2, OR9A4, OR9A4C, OR9G1, OR9G10, OR9G3, OR9G4, OR9I1, OR9I2, OR9K1, OR9K2, OR9K2C, OR9K2D, OR9K7, OR9M1, OR9Q4,
OR9S11, OR9S12, OR9S16, OR9S19, OR9S20, OR9S22, OR9S25, OR9S26, OR9S5, OR9S6, Q95155, SLC24A4

Identifier: GO:0050911
Synonyms: perception of smell, detection of chemical stimulus; perception of smell, sensory detection of chemical stimulus; perception of smell, sensory transduction of chemical stimulus; sensory detection of chemical stimulus during perception of smell; sensory detection of scent; sensory detection of smell
Parent terms: is a detection of chemical stimulus involved in sensory perception; part of sensory perception of smell
